Gene set: substituted
Species: Homo sapiens
Database: Harmonizome dataset GeneRIF Biological Term Annotations
Set type: biological term
Association: gene-biological term associations from literature-supported statements describing functions of genes
Measurement: association by literature curation

Genes (62):
ADAM15, AGPAT3, ALB, BGN, CCR5, CLRN1, CRYBA1, CRYBB2, CSGALNACT1, CYP11B2, CYP1A2, CYP2C9, ELANE, ENAM, EPB41, GCGR, GEN1, GP1BB, HIF1A, HLA-DRB1, HSPG2, HTR1A, ITGAL, ITPA, KCNQ1,
KIR3DL1, LRP6, LUM, MAP2K1, MMP20, ORAI1, PCK2, PNMT, PPP1R2, PRKN, PTGES, PTH1R, PTH2R, RASSF5, RCOR2, RHO, SCN5A, SET, SKAP1, SLC11A2, SLC24A2, SLC29A3, SLCO1B1, SLX4, SOD1,
SOX2, SRD5A2, STAT3, STIM1, STIM2, TERF2IP, TGFB1, TGFB2, TGFB3, TGFBR2, TOP1, UTS2
